Xenoturbella bocki: curated Gene Ontology annotations
Source: UniProt-GOA
Evidence codes: ISS sequence or structural similarity

mitochondrial inner membrane (cellular component, GO:0005743)
- mt:Cyt-b (Cytochrome b): located in, ISS
